# nephrotic syndrome type 11

Organism: Mus musculus
Source: Alliance of Genome Resources disease annotations
Evidence codes: IEA electronic annotation

A familial nephrotic syndrome characterized by onset in the first decade of life of steroid resistant progressive renal disease that has material basis in homozygous or compound heterozygous mutation in the NUP107 gene on chromosome 12q15.

Associated genes (1):
- Nup107 (nucleoporin 107): implicated via orthology, IEA based on NUP107 (Hsa)

Identifier: DOID:0080385
Synonyms: NPHS11
Parent terms: is a autosomal recessive disease; is a familial nephrotic syndrome
